Organism: Homo sapiens
Source: miEAA, miRPathDB GO Molecular function mature

microRNAs (39):
hsa-let-7a-5p, hsa-let-7c-3p, hsa-let-7c-5p, hsa-miR-101-3p, hsa-miR-107, hsa-miR-125a-5p, hsa-miR-125b-5p, hsa-miR-126-3p, hsa-miR-1277-5p, hsa-miR-128-3p, hsa-miR-140-5p, hsa-miR-145-5p, hsa-miR-146a-5p, hsa-miR-152-3p, hsa-miR-181a-5p, hsa-miR-185-5p, hsa-miR-190a-3p, hsa-miR-195-5p, hsa-miR-196b-3p, hsa-miR-199a-3p, hsa-miR-199a-5p, hsa-miR-19a-3p, hsa-miR-200b-3p, hsa-miR-200c-3p, hsa-miR-203a-3p,
hsa-miR-205-5p, hsa-miR-206, hsa-miR-21-5p, hsa-miR-214-3p, hsa-miR-34a-5p, hsa-miR-410-3p, hsa-miR-424-5p, hsa-miR-429, hsa-miR-451a, hsa-miR-497-5p, hsa-miR-503-5p, hsa-miR-7-1-3p, hsa-miR-892b, hsa-miR-96-5p

microRNA set: MAP kinase activity
